Organism: Rattus norvegicus
Source: Gene Ontology annotations
Aspect: molecular function
Evidence codes: IBA biological aspect of ancestor; IDA direct assay; IEA electronic annotation; IMP mutant phenotype; ISO sequence orthology; ISS sequence or structural similarity; TAS traceable author statement

Genes annotated directly (47):
- Prokr1: enables, IMP PMID:12054613; IEA; IBA
- F2rl3: enables, TAS PMID:11886595; IEA; IBA
- Mrgprx2 (MAS related GPR family member X2): enables, TAS PMID:12909716; IEA; ISO
- Crhr1: enables, TAS PMID:11784785; IDA PMID:11902119; IEA; ISO
- S1pr5: enables, IDA PMID:10799507; IEA; IBA
- Mrgprf (MAS related GPR family member F): enables, TAS PMID:12909716; IEA; IBA
- Grm1: enables, TAS PMID:12514201; IEA
- Prokr2: enables, IMP PMID:12054613; IEA; IBA
- Grpr: enables, IDA PMID:2542758; IEA
- Ednrb: enables, TAS PMID:11709437; IEA
- C5ar2: enables, TAS PMID:12899627; IEA; IBA
- Mrgprb5: enables, TAS PMID:12909716; IEA; IBA
- Adgrl1: enables, IDA PMID:9261169; IEA; IBA
- Gpbar1: enables, IDA PMID:12524422; IEA
- Lpar1: enables, TAS PMID:12123830; IEA
- Oprm1: enables, IDA PMID:15525342; IMP PMID:9224819; IEA
- S1pr1: enables, TAS PMID:11549339; IMP PMID:11557736; TAS PMID:7959012; IEA
- Mrgprd (MAS related GPR family member D): enables, TAS PMID:12909716; IEA; ISS; IBA; 1 more
- Mrgprx1 (MAS related GPR family member X1): enables, TAS PMID:12909716; IEA; ISS; IBA; 1 more
- Adgrl3: enables, TAS PMID:10026162; IEA; ISS; IBA; 1 more
- Drd1: enables, IDA PMID:11818555; IEA; ISO
- Rxfp1: enables, IDA PMID:15566402; IEA; ISO
- Lrrc15 (leucine rich repeat containing 15): enables, TAS PMID:12514201
- Ffar2: enables, IDA PMID:23589301; IEA; IBA; ISO
- Tm2d1 (TM2 domain containing 1): enables, IBA; IEA; ISO
- Mrgpre (MAS related GPR family member E): enables, TAS PMID:12909716; IEA; IBA
- Hcrtr2: enables, IDA PMID:9491897; IEA
- Slc39a9 (solute carrier family 39, member 9): enables, ISS; ISO
- Adgrl2: enables, TAS PMID:10026162; IEA; IBA
- Cnr2: enables, IDA PMID:10688601; IEA
- Mrgprb4 (MAS-related GPR, member B4): enables, TAS PMID:12909716; IEA; IBA
- F2rl1: enables, TAS PMID:12231404; IEA; ISS; IBA; 1 more
- Fshr: enables, TAS PMID:2126341; IEA
- Casr: enables, TAS PMID:12065312; IEA; ISS; IBA; 1 more
- F2rl2 (coagulation factor II (thrombin) receptor-like 2): enables, TAS PMID:12836167; IEA; IBA
- Crhr2: enables, TAS PMID:11784785; IEA
- Mrgprb13 (MAS-related GPR, member B13): enables, TAS PMID:12909716; IEA; IBA
- Ffar3: enables, IDA PMID:12496283; IEA; IBA; ISO
- Smo: enables, ISS; ISO
- Mrgprg (MAS related GPR family member G): enables, TAS PMID:12909716; IEA; IBA
- Mrgprx2l: enables, TAS PMID:12909716; IEA; IBA
- Glp1r: enables, TAS PMID:12093887; IEA
- Mas1l: enables, TAS PMID:12909716; IEA
- Aplnr: enables, TAS PMID:14645236; IEA
- S1pr2: enables, IDA PMID:9409733; IEA
- Prlhr: enables, IMP PMID:15854142; IEA; ISO
- Sucnr1: enables, TAS PMID:11273702; IDA PMID:18836459; IEA; ISO

Genes annotated directly: enables, IEA; IBA (93):
- Ackr5
- Adgrb3
- Adgre1
- Adgrf2
- Adgrf3
- Adgrf4
- Adgrf5
- Adgrg7
- Adgrl4
- Cmklr1
- Cmklr2
- Cnr1
- Drd3
- Drd5
- ENSRNOG00000068544
- ENSRNOG00000070772
- Gper1
- Gpr101
- Gpr119
- Gpr12
- Gpr135
- Gpr141
- Gpr150
- Gpr152
- Gpr17
- Gpr27
- Gpr61
- Gpr62
- Gpr63
- Gpr85
- Hcrtr1
- LOC100359656 (rCG38062-like)
- LOC100361204
- LOC103690913
- LOC108348097
- LOC108348195
- LOC120093062
- LOC120100835
- LOC134484845
- Lpar3
- Mchr1
- Mrgprb2 (MAS-related GPR, member B2)
- Mrgprb3 (MAS-related GPR, member B3)
- Mrgprb3l (MAS-related GPR, member B3 like)
- Mrgprgl1 (MAS related GPR family member G like 1)
- Mtnr1b
- Npbwr1
- Npffr1
- Npffr2
- P2ry10b
- Pgr15l
- Qrfprl
- S1pr3
- S1pr4
- Sstr3
- Tas1r1
- Tas1r2
- Tas1r3
- Vmn2r116l-ps13
- Vom2r10
- Vom2r11
- Vom2r13
- Vom2r16
- Vom2r19l1
- Vom2r27
- Vom2r28
- Vom2r29
- Vom2r32
- Vom2r36
- Vom2r37
- Vom2r38
- Vom2r40
- Vom2r43
- Vom2r45
- Vom2r46
- Vom2r47
- Vom2r48
- Vom2r52
- Vom2r53
- Vom2r54
- Vom2r57
- Vom2r60
- Vom2r66
- Vom2r67
- Vom2r68
- Vom2r69
- Vom2r71
- Vom2r76
- Vom2r77
- Vom2r78
- Vom2r79
- Vom2r80
- Vom2r9

Genes annotated directly: enables, IEA (1622):
Or6c70 Or5b123b Or52e2 Or11l3 Or7a37 Ccr10 Or8b35 Or51g2 Or8k22 Or2t45b Or4a77b Or9i2 Or5k8 Or51k2 Or1b1 LOC120098956 Or1f30 Or4e1 Vom2r7l1 Olr990 Or51s1 Or4f61b Or10d4b Olr1563 Or6n2
Or10w3 Or11h23b Or7e169 Or52n2f Or8b51b Vom1r11 Or4c107 Ptger3 Or6c88 Or5m9 Vom1r13 Or5ae1 Or14a257b Or14j5b Vom2r3 Or4x13 Or13f5 Or5p72 Or4a72 Or7g23b Or6c7 Tas2r130 Or5d20 Or8b1c Or1j15
Or5w16 Or5a1 Or12e14 Or7e171b Or9s13 Or52m1 Or52b4 Olr1469 Or7c70 Or9m1b Tas2r140 Adrb1 Htr1f Or52ae8b Or10g3 Brs3 Or4f15 Or8h7b Or6c215 Or8b47 Or52ab4 Or8g18c Or2a14 Vom1r9 Sstr5
Or10ak7e Or52e8 Olr1143 Xcr1 Or2a5 Olr951 Or7e176 Or5b116b Or8g37c Or5m10b Or9s18 Or5i1 Vom1r77 Vom1r78 Vom2r26 Or4d10 Or2c1 Or52ad1 Or51f4 Or1e28 Olr623 Tas2r125 Or4a77 Vom1r30 Olr220
Or1q1 ENSRNOG00000067327 Or52m2 LOC134484849 Or2n1g Or10w1 Or6c33 Or52e15c Or4k52 Tas2r137 Olr1471 Adra1b Or2r3 Or1l4 Or4c112 Or51r1 Or5p5b Or5p68 Or5w14 Vom1r87 Tas2r126 Or12d17 Or4z4 Vom1r113 Or5a21
Or14j3e Or2d4 Or4c1 Or8g51 Lpar2 Or5ak25 Or6y1 LOC120094362 Or52ab2b Or8b1b Or5af1b Or10q12 Or4c109 Or8c20 Or10aa3 Gpr37 Or10v9b Or5k14 Vom2r23 Or4f53 Gpr6 Or3a1f Or52e7 Ltb4r2 Or6c211
Or5w20 Or5aq1d Vom2r65 Or52r1c Or7g16 Or5g29 Ptgir Or8b101c Or10j3b Olr1198 Or1j19 Or5g27 Olr1271 Or7e173b Or5p6 Or6c76b Olr936 Or12k8 Ackr4 Or4p8 Or5k15 Or8b50 Or8j3 LOC134478863 Or5p79
Or2w6 Or1j13 Or6c35f Olr673 Vom2r63 Or2t48 Or2ag18 Or5b116 Or6c3d Tas2r138 Or1o2 Tacr1 Olr1564 Or9s23 Or9i16 Tas2r116 Or13p5 Gabbr2 Or4k1l1 Or13n4b Or8b54b Or2y15 Or51h1 Or5b12 ENSRNOG00000066920
Or5o1 Or10ak7f Or2ag2 Or8b12d Or4c124b Galr1 Vom2r15 Or12j2 Adgre5 Olr655 Or13c3e Taar7h Or52x1 Or12d13 Or10d5jl Gpr3 Fpr2l3 Or1j8b Ptgdrl1 Hrh1 Or12d2c Or1j1 Or4k51 Or6k2 Or5w13
Or1f21b Taar7a Or8k1 Or6c206 Or1f33 Or1j12 Cxcr6 LOC102554388 Or10x1 Agtr1a Or5v1b Or2n1 Or14n1 Or4c12 Or6k8 Or8w1 Or5aq1 Olr1537 Or5h17c Or10a3c Or5au1 Cxcr3 LOC134484821 Or8s8 Or9q2
Taar5 Chrm3 Htr6 Or6c6i Ghrhr Or5d45 Or5m13b Or12d14b Or4f59 Or2ak6e Or51f23c Or6p1 Or4a66 Or14j3 Or1n1 Or4a2 Or52n4c Or5an10 Or2y11 Or4c109b Or10d1b Or4a69 Or5b104b Or2w2 Or14j10b
Or6c63 Or8g34 Or8b12c Taar9 Or4c31 Vom1r108 Or51ag1 Or52j3 Vom2r56 Vipr2 Tas2r139 Or5ap2 Or4p19 Or52l1 Tas2r136 Olfr164 Or1e18 Or6c35 Vom1r81 Or8b53 Or7g18 Or13p10 Or7r1 Or4k44 Or2ag1
Or5w17 Or7g24 Olr1481 Or13j1 Or13d1 Or1f32 Or5g28 Or52e8b Vom1r57 Or13c9 Olr1092 Olr947 Opn1sw Or1j13c Or7e174 Or10ag52 Or1ak2 Or2a52 Tas2r120 Or13p3 Or6c201 Or4f5 Or5af1c Or56a3b Htr1d
Or6c6b Or8g2c Or2n1e Or51a25bl1 Vom2r70 Or13a19c Gpr84 Ccr1 Or2t26 Or5d14 Or5af1 P2ry1 Or8c17 Or51l1 Opn1mw Or5h27b Vom2r64 Or7g29 Or1e22 Or5p5 Or4a71 Or8g28 Or2t6 Or7g25 Olr551
Or6k6 Or11n2 Or5k17 Vom1r23 Or5g24 Htr2a Or5b107 Cckar Vom2r55 Or4c117 Or5d46 Or1s2 Or13c3b Or9a4 Or4c15 Or8g36b Or2k2 Or5aq6 Or9s23b Or4b1d Or14c39 Olr1433 Or5p69b Tas2r124 Or2y13
Or51b6b Vom1r6 Or5ae2 LOC134484885 Vom1r84 Or8g37 Or5d18 Vom1r8 Vom2r12 Or4x11 Or7a38c Or5p60b Or4c110 Or8g21 Or7c19 Gprc5a Or6b6 Tas2r119 Or12d2b Or10j5 Or52e18 Or13a19b Tas2r13 Lpar4 Olr1493
Or4f4a Or8k3 Ptger1 Vom1r37 Or8h10c Cckbr Or5w13b Or4f60b Or4g17 Or9e1 Chrm4 Vom1r66 Olfr1350 Or11h4 Vom2r24 Or1f20 Vom2r18 Or4p7 LOC102555599 Or8s16 Or51l14 Or52h9 Or4k1 Or52s6 Adra2a
Or7a38 Or6c213f Or5ak24 Vom1r112 Or6c216 Rho Or6d12 Or6aa1b Mlnr Gprc5d Or5ac24 Or13n4 Or10al5b Or5p50 Or5j1 Or1x2 Or5h17b Or4n4 Or4k48b Or9i13 Or5h17 Olr1177 Or1f19 Or9e1b Or4k5
Mc2r Or2g7 Or6z1 Or3a4 Vom1r45 Or1j21 Vom1r32 Tas2r135 Or9s15 Or5ar1 Or8b55 Or7g26b Or2a25 Or5an9 Or7g23c Or14a257 Or5p78 Or6c2b Mc4r Or4k48 Or8u8 Or10ag58 Or51f5 Ptgfr Or4a68
Or8b56g Or13a27d Tas2r104 Or8b8 Or5k16 Or51b4 Vom1r31 Taar8b Or8b56 Or8k40 Vom1r21 Or5aq7 Or51f1 Or1e35 Or12k7 Gpr21 Or52h7 LOC134484904 Olr1024 P2ry12 Or7e178 Or52ae10 Or8b45 Or8s2 Or8b42
Or7g41 Bdkrb2 Or52s1b Or12e13b Or7a38b Or4k46 Or8c10b Or1x2b Or10p22 Or5b124 Or4f7 Or8b57 Tas2r107 Or13a27 Or13a27e Or4c111 Or2y1c Or13a1 Or52n1 Or51q1 Or5p52 Or5p76 Or1a1b Or1e20b Or10g1
Or7e173 Or2f1 Or10q1 Tas2r105 Olr1052 Or6c202e Agtr2 LOC134484036 Or5p53 Or1e1 Or5d41 Or4p22d Or6b2 Or10ag59b Or2l13c Taar8a Or12k7b Or51f1f Olr5 Or6c212 Htr5a Or10u3 Or8g35 Or10a2 Or1o11
Or2ak5d Or8i2 Or6b13 Or52n3 LOC147995099 Or52d13 Or1j16 Or5b95 Or5p69 Or8c9 Nmbr Ccr9 Or4a15 Celsr2 Or8g24 Or8j3b Or14j3d Olr1585 Or4c31b Or9i14 Or6c66b Or8b49 Or4f14 Or7h7 Adora1
Or8a1 Or6c207 Or8c16 Or6c69e Or5t16 Or2ak4 Or8b54c Or1i2 Or8b44 Or7e173d Or51a10 Or55b10 Or6c214 Or5ac21 Or14j1 Or7d12 Or51a7 Or52s1 Or8h6 Or4d5 Or52z12 Or2t47d Or8b9 Htr1a Or10a3
Or2ad1 Or4c112b Or10d1 Or8d6 Or1e16 Chrm5 Gpr173 Or4c3e Or13a18 Gabbr1 Vom2r35 Or51b6 Vom1r7 Or1f20d Or4k45 Olr621 Or52n20 Or8s5 Tas2r108 Or6c208b Or8u9 Vom1r50 LOC120094365 LOC134484903 Or10a4
Gpr158 Olr1093 Or5al1 Or51a7b Gnrhr Or13a19 Or10g9b Or52b2 Vom2r30 Or5a3 Olr726 Or4q3 Or4c31c Or5b109 Or52w1 Ackr2 Vom1r41 Vom2r31 Or2ak5e Olr1191 Gpr82 Or4a73 Or7d10 Or52a20 Or4n5
Or13c7b Or1p1e Or2d36b Or4f60 Fpr2 Or8g36c Or6c3b Agtr1b Or5w18 Or9g4b Or8k16b Olr520 Or14p1 Or2ag16b Olr952 Or9m1l1 Or4a66b ENSRNOG00000064353 Olr1877 Or4a70 Or52p1 Adgra2 Or8b12 Or8g37b Or10j2
Htr1b Or5b3 Or1o2e Or1f20e Vom2r51 Or4c105b Or52d1 Cysltr1 Or8b1 Or8g52b Or4f58 Or2v2c Adcyap1r1 Or52ac1 Vipr1 Or56b6 Or2ag16 Or7g23 Tas2r109 Or6c214b Or8b37 Or3a1 Or9s14b Or1f29 Taar2
Or5p80 Or6b3 Or4f54 Or2a7 Or10g1b Or51k7 Or2ak6c Csprs Or9s14 Or2h2c Or8b3c Tas2r106 Or2i1 Ackr1 Vom1r73 Gpr162 Olr1571 Olr1869 Oprk1 Or1n2 Vom1r88 Or5d41b Trhr Or4c15b Or5b96
Avpr1a Tas2r144 Or51a39 Or2r11 Or52n2b Vom1r103 Or4f57 Or8b101 Or5b100 Or6d15b Or7a36 Or1e33 Bdkrb1 Or8b44b Or2v2 Or5ak4 Or8g20e Adgra3 Or4k36 Or2ab1 Or2d3c Tas2r118 Or4c125 Vom1r114 Taar7e
Vom1r85 Adgra1 Or2h1b Or5w19 Or8g2 Or5ac19 Or6c75 Or10ak7b Olr59 Or1f20b Or52e51 Or5p1 Npy4r Vom2r75 Or4c121 Vom1r69 Or11h4c Or8b51 Or6al2 Tacr2 Or5b106 Olr1088 Or6c6h Or52e5 Npy1r
Vom2r4 Or52h1 Or52b1 Olr920 Or52ae7b Chrm2 Or7g31 Adra1a Or4f4b Or1f21 Or9g4 Or4c120 Or5w15 Or5d35 Or8b3 Vom1r34l1 Or2at1 Or4a78 Tas2r103 LOC120093107 Or8g4 Or9s27 Or5d40 Or4g7 Mc3r
Or5c1 Or2aj4 Or5m10 Or11g27 Or6c8 Or10c1 Tas2r143 Or6c69b Or6z3 Or52n4 Or8g26c Vom1r44 Or4c115 Or5ak22 Or2ak4e Or5bb12 Gpr165 Vom2r59 Or14c43 Tas2r131 Or4a77d Or4k6 Vom2r19 Or1j16b Or13c7c
Or6aa1 LOC134486299 Sctr Or10ab5 Or52e5b Or10ak13 Gpr50 Olr193 Or1j4 Htr4 Or5m5 Or1ad6 Or10k2 Uts2r Or51a25b Or12d14c Or6c213c Or6b1 Or4p18b Tas2r110 Or52e4 Or6al1 Or6c1 Galr2 Or12d14
Or13a26b Olr765 Or7e171 Or52n4e Or10ab4 Or5b113 Lhcgr Or6c202 Sstr1 Or7a41 Or9g20 Or4c117b LOC103691839 Or5w8 Olr1520 Or2m12 Or10d5b Or8g26 Or4c124 Taar7d Or1o11c Or4c108 Pth2r Htr2b LOC120101452
Or9g10 Vom1r43 Or5ac23b Or9r3c Or1e21b Rrh Or10ak7 Or10a49 Or51t1 Or51af1 Olr440 Or8b52 Or51a42 Or2ag20 Or1f19f Lpar5 Or10ac1 Or7g32 Or11a4 Or4d6 Or7g20 Or10d3 Or6c69 Vom2r1 Or6d12c
Or4c58 Tas2r123 LOC120095328 Or10al6 Or7g12 Or7d11c Or7e171d Vom2r33 Or2g1 Or2n1i Gipr Or4a77c Or2t44 Vom2r50 Vom2r2 Or56a5 Gpr34 Or10ak14 Or2b4 Or8a1b Or1j13b Or7h8 Or4d2 Or10ag54b Or4k77
Or1m1 Or8g50 Or5p78c Or4a81 Or6d13 Or13e8 Or8c18 Or7g25c Or10ag52b Or1o1 Vom2r6 Or51b4b Or2d2b Or12e10 Vom2r34 Or4c127 Or5w22 Or9r3 Vom1r15 Or12e9 Tas2r114 Or8h9 Or8k25 Calcr Or2b11
Or8w1b Taar3 Or8c11 Vom1r1 Or5d37 Or6c219 Hrh3 Olr1451 Adra2b Or4f14e Or2g25 Or4f47 Vom2r17 Or2j3 Or8g30 Or7g33 Vom1r79 Or2ak4c Vom1r104 Or51aa2 Vom1r22 Or13a18c Or5p66 Or8g52 Npy2r
Or4k37 Or2aj4b Or5d14l1 Or8b46d Tas2r117 Olr1454 Or52z14 ENSRNOG00000069156 Or5b104 Or52ae8 Or1f21c ENSRNOG00000066038 Oprd1 Or1j15b Or10h1 Or4f53b Or9g3 Or1j22 Fpr2l2 P2ry2 Olr387 Or5ac25 Or4a47 Or13c7e Or5w1
Or2t47e Or8g23 LOC120101681 Or2v2b Or7e166 ENSRNOG00000066602 Or51k1 Or1d2 P2ry13 Or5an6 Or13p8b Or6c38 Vom1r4 Rxfp3 Or6c35d Or4x5 Or52s19 Npsr1 Or10d1g Olr271-ps1 Or5p6b Olr943 Or5m11 Or2t47 Or5w8b
Or4a80 Or1af1 AC107331.1 Or2ak5b Or52r1 Or4c31e Or8g20 Or14j15 Or5g27b Or8b43b Or51d1 Or6b9 Or52k1 Or8b1d Or1e31 Or51e1 Or14a260 Taar7c Or7h7b Taar7b Or12e8 Or4x11c Gpr88 Or4f6b Or1e1d
Or6c6f Ccr3 Or1e35b Or51f1g Vom1r10 Gpr171 Or4g16 Or51i1 Or7g22 Or1ad1 LOC134484882 Or1e27b Gpr153 Or9k2 Or10ag59 Or13a18b Or55b4 Or51a25 Or5bs2 Or5b24 Or3a1e Or52a20l1 Or5t7 Or4f52 Or1o2b
Vom1r34 Vom1r67 Or10d5j Or5h26b Or1e1e Or2w1 Ccr6 Or6all1 Or2t1 Or12j4 Or4f7c Or52j3b Adora3 Or2t44b Or4p4 Adrb2 Or5l13 LOC120093759 Or1j20 Or5l14b Or1j14 Or4f14f Vom2r61 Or2ak4f Ptafr
Or11h4d Or5an1b Or13c25 Or7g30 Or4c116 Or5al5b Or2ag19 Or12k5 Htr2c Or4e2 Or52n4d Or8b4 Or10ag54 Mc1r Or4k15c Or8b101b Olr1720 Or13c7 Or10g9 Or6f2 Or51ac3 Or1x2c Gpr87 Or5bh3 Or4b1c
Or2n1el1 Or10d4 Or13p4 Avpr1b Or4p23 Or51q1d Or5b95l1 Or14j5c Or1j12b Or7g33c Olr1096 Vom2r72 Or2n1l Or10a48 Or13a25 Or13g1 Olfr1177 Hcar2 Or13f5l1 Or2m13 Or5t9b Or51p1 Vom1r62 Or7d9 Or4k42b
Or5p4 Or1ad8 Or1f29l1 Or56b2 Or1n1b Or56b2b Or5aq7b Or52ae7 Grm7 Or1e32 Or8k20 Or11h6 Or2ak5f Olr1675 Or8b46b Or8k23 Grm2 Or9q1 Olr906 Or5ap2b Celsr3 Gpr156 Adra1d Adora2a Or2y1h
Or13c7d Or1r1 Or1j10 Or7g26 Or8d4 Or4c122 Olr908 Or4l1 Vom1r75 Or13c3 Fpr3 Adrb3 Or2t45 Ptgdr Or6k4 Vom1r47 Or5m13 Or2h1 P2ry10 Or12j2b Vom2r49 Olr36 Or4c123 Or1x2d Or10v1
Or5t5 Or10d5 Or4c35 Or2a51 Ednra Sstr4 Or10g6 Vom1r38 Or5e1 Cxcr1 Tas2r113 Or52z13 Or11g26 Ntsr2 P2ry6 Calcrl Or6n1 Vom1r106 Or6d13b Or10al7 Or4c114 Or5p66b Galr3 Or8b59 Or10z1
Or5b17 Tbxa2r Ccr1l1 Or10h28 Or10al4c Or13a27b Or7a35 Or12d2 Or52n2 Or10x1b Or4c3 Or5b114 Tas2r102 Rxfp2 Or9g19 Or7a44 Or6c33b Or6d15 Or6x1 Oxtr Vom1r35 Vom2r25 Or5h27 Or5h26 Or13c3g
Or2y14 Or6c208 Or5w11 Or7a38e Or4k50 Or4x6 Or2n1h Or1e16d Or5w12 Or4p22 Or5p56 Olr1505 Or11m3 Vom1r49 Or5ac22 Or4f6 Or8s10 Or5b99 Olr1102 Or4c99 Or52h2 Or56b6b Or4s2 Or7g34 Vom1r72
Or10ag2 Or12e1 Or1f28 Cysltr2 Htr7 Vom1r82 LOC120094366 Or5p60d Vom1r71 Cxcr5 Or4a15b Or10s1 Or13m2 Or13a26 Or4c11 Or5t18 Or10u3b Or4p22e Olr703 Or9i1b Vom1r39 Or2t35 Or6c68 Or4c10 Or2d3
LOC134484837 Or5h25 Cxcr4 Or6s1 Or8g34b Or2a57 Or5k3 LOC120093836 Or1a1 Or14j5 Or5b102 Or6ae1 Or51v8 Or10ag57 Taar8c Vom1r16 Or13a23 Or4c129 Or10j7 Or2n1j Or51a41 Or6d13c Or56b2k Or8g20b Or10n7
Or2h15 Or10g3c Or2h2 Tas2r134 Or4f56 Or14c39b Or1aa2 Or5h24b Or2q1 Vom2r73 Or1f27 Or8k39 Or7e169c Or1e26b Or5aq1b Ccrl2 Vom1r68 Olr35 Or51b17 Or8k32 Hrh4 Or5m8 Or6e1 Or4f14d Gcgr
Or8h10b Or10a5 Gpr132 Or10j3 Or52l1b Or5b12b Vom1r70 Celsr1 Vom2r8 Or5g25 Or7g35 Or10h1d Or10d4c Or8u3 Olr1214 Or4c104 Adgre4 Vom1r27 Or7e177 Or51h5 Or5p76b Or10p1 Or11g24 Or8b39 Or4d10c
Tas2r7l Or4c105 Or1f45 Or1l8 Or4k15 Vom1r36 Gprc5c Hrh2 Or8b43 Or8b46 Or2f1b Or4k49 Or52ab2 Or10p1l1 Or2r3b Or14j3b Or10al4b Or51ah3 Or13c3f Or51q1e Or8b46c Or5h25b Or4k35 Or52n2e Or8c16c
Or10am5 Or6d12b Or10aa1 Or10ak11 Taar4 Or8c10 Or5m3 Or2ak6b Or4p18 Or14c40 Or8h10 Or1e34 Or5be3 Or8u10 Olr1090 Or4e5 Or13l2 Or8b53b Or1l4b Or4c29 Or9r3b Or2y1g Olr1500 Or8k30b Or8k24
Or8g35b Or6z5 Or7g89 Or10ak14b Or14a257c Or12e7 Avpr2 Rgr Or4c52 LOC120093079 Or52e3 Or5t5b Or13a27c Or8k16 Vom1r29 Or7g34b Taar6 Glp2r Or5h24 Or6c2 Or5b105 Or7a38d Or5p81 Or52e15 Or52k2
Or51ab3 Or2y1d Or2ag13 Vom1r76 Olr716 Gpr179 Or4d2b Or51g1 P2ry4 Or5al7 Or5b123 Lgr6 Tas2r129 Or4d11 Or10al27 Or7a39 Or5h25d Or2w1c Vom2r62 Or51v14 Or8k27 Or8k31 Or5b21 Fpr2l1 Gprc5b
Ccr2 Or2d36 Or2f2 Or5p60c Or2t48d Or12j5 Or4m1 Or10j27 Or52e15b Npy5r Or52e19 Or2ag2b Or52n1b Vom2r7 Or2ag17 Olr1057 Tas2r121 Or8c19 Or6z7 P2ry14 Or7g23e Or4f62 Or6c74 Ccr4 Or1e23
Or8b101d Or4p20 Or8c15b Vom2r42 Or1e1fl1 Sstr2 Htr5b Or14j5e Or5ac15 Or52p2 Or7e176b Chrm1 Or2d2 Or2y16 Or1e27 Vom1r61 Ccr7 Or2n1k Or8c13 Taar7g LOC100912028 Or13p9 Or6c1h Or5d47 Ltb4r
Or1e25 Or14j6 Or1ad5 Or2ak5 Or2ah1 Or11g2 Or5p59 Or52i2 Or8k33 LOC134482878 Or8g18e Olr1610 Or1o2c Vom2r58 Or5p58 Lpar6 Or8h11 Or9a2 Or11g26b Vom1r40 Drd4 Or6c3 Or2bd2 Or14a258 Or2aa1
Or2b2 Or1e1c Vom1r89 Or4c108b Or4b1 LOC134481888 Grm6 Ptger2 Vom1r74 Or2p2 Or4b13b Vom1r107 Vom2r5 Or51f2 Or1e21 Or13a26c Or2l13 Olr385 Or5ac23 Or52s20 Mtnr1a Or6d14 Or2y12 Or8h7 Or2t29
Or5an1 Or5p73 Or5g9 Or6c69d Or5as1 Or2l5 Or14a257d Or2y1e Or5h18 Or8g17d Or4k2 Ntsr1 Or4a77e Vom1r110 Or13c3c Olr1400 Vom2r44 Vom1r17 Olr1428 Or10ah1-ps1 Or7g21 Or51i2 Or5t9 Or4f61d Or4c10b
Or4c102 Vom1r20 Or12j3 Mc5r Grm3 Ptger4 Or2t43 Or2a20 Or2n1n Or2v1 Or4f7b Or7g17 Ccr5 Or6f1 Or2ag19b Or51v8b Or8g50b Tacr3 Ackr3 Or1p1 Or1f19e Or1f31

Genes annotated directly: enables, IEA; ISS; ISO (9):
- Grm5
- Ghsr
- Grm4
- Gpr37l1
- Ptgdr2
- Oxgr1
- Oprl1
- F2r
- Grm8

Genes annotated directly: enables, IEA; IBA; ISO (24):
Adgrb1, Adgrb2, Adgrd1, Adgrf1, Adgrg3, Adgrg5, Adgrg6, Adgrv1, C3ar1, C5ar1, Drd2, Ffar4, Gpr146, Gpr15, Gpr151, Gpr161, Gpr174, Gpr18, Gpr19, Gpr25, Gpr39, Gpr65, Hcar1, Mrgprx3

Genes annotated directly: enables, IEA; ISO (30):
- Adra2c (adrenoceptor alpha 2C)
- Gpr142
- Tshr
- Gpr139
- Adgrg4
- Gpr83
- Nmur1
- Gpr52
- Gpr55
- Opn5 (opsin 5)
- Gpr20
- Mas1
- Nmur2
- Pth1r
- Ffar1
- Gpr31
- Gpr143
- Gpr35
- Gpr75
- Adora2b
- Opn4 (opsin 4)
- Fpr1
- Cx3cr1
- Kiss1r
- Or6a2
- Gpr68
- Ccr8
- Taar1
- Cxcr2
- Opn3 (opsin 3)

Genes annotated directly: enables, IBA (5):
Tpra1, Tm2d2, Gpr149, Tm2d3, Gpr45

Genes annotated directly: enables, IEA; ISS; IBA; ISO (10):
- Gprc6a
- Gpr157
- Gpr183
- Gpr4
- Gpr26
- Qrfpr
- Gpr176
- Gpr22
- Adgrg1
- Adgrg2

Shown not to apply (3):
- Gpr45 : enables, ISO
- Lgr4: enables, ISS; ISO
- Lgr5: enables, ISS; ISO

Further genes annotated to more specific terms (41):
- Agtrap (angiotensin II receptor-associated protein)
- Crcp
- Cul5 (cullin 5)
- Dear
- Gabrb1
- Gal (galanin and GMAP prepropeptide)
- Grid1
- Grik3
- Hpgd (15-hydroxyprostaglandin dehydrogenase)
- Inpp5k (inositol polyphosphate-5-phosphatase K)
- Kctd12 (potassium channel tetramerization domain containing 12)
- Kctd12b (potassium channel tetramerization domain containing 12b)
- Kctd16 (potassium channel tetramerization domain containing 16)
- Kctd8 (potassium channel tetramerization domain containing 8)
- Nlrp6 (NLR family, pyrin domain containing 6)
- Npr3
- Ramp1
- Ramp2
- Ramp3
- Rorb
- Sigmar1
- Slc22a22 (solute carrier family 22 member 22)
- Sort1 (sortilin 1)
- Sphk1 (sphingosine kinase 1)
- Sphk2 (sphingosine kinase 2)
- Vom1r100
- Vom1r101
- Vom1r102
- Vom1r2-ps1
- Vom1r55
- Vom1r58
- Vom1r60
- Vom1r90
- Vom1r92
- Vom1r93
- Vom1r94
- Vom1r95
- Vom1r96
- Vom1r97
- Vom1r98
- Vom1r99

GO term: G protein-coupled receptor activity
Combining with an extracellular signal and transmitting the signal across the membrane by activating an associated G-protein; promotes the exchange of GDP for GTP on the alpha subunit of a heterotrimeric G-protein complex.
Identifier: GO:0004930
Synonyms: G protein coupled receptor activity; G protein linked receptor activity; G-protein coupled receptor activity; G-protein linked receptor activity; GPCR activity; ligand-dependent GPCR activity
Parent terms: is a transmembrane signaling receptor activity
Child terms with annotated genes: G protein-coupled adenosine receptor activity (5); growth hormone secretagogue receptor activity (1); pituitary adenylate cyclase-activating polypeptide receptor activity (3); G protein-coupled chemoattractant receptor activity (31); cannabinoid receptor activity (3); icosanoid receptor activity (16); luteinizing hormone receptor activity (1); G protein-coupled GABA receptor activity (3); gonadotropin-releasing hormone receptor activity (2); G protein-coupled opioid receptor activity (7); parathyroid hormone receptor activity (2); platelet activating factor receptor activity (1); thyroid-stimulating hormone receptor activity (1); thyrotropin-releasing hormone receptor activity (2); vasoactive intestinal polypeptide receptor activity (3); G protein-coupled photoreceptor activity (9); G protein-coupled amine receptor activity (50); melatonin receptor activity (4); G protein-coupled peptide receptor activity (118); secretin receptor activity (1); corticotrophin-releasing factor receptor activity (2); pheromone receptor activity (89); gastric inhibitory peptide receptor activity (1); growth hormone-releasing hormone receptor activity (3); melanin-concentrating hormone receptor activity (1); choriogonadotropin hormone receptor activity (1); prosaposin receptor activity (2); G protein-coupled olfactory receptor activity (7); G protein-coupled estrogen receptor activity (1); G protein-coupled bile acid receptor activity (2); G protein-coupled purinergic nucleotide receptor activity (11); bioactive lipid receptor activity (17); nicotinic acid receptor activity (1); G protein-coupled pyrimidinergic nucleotide receptor activity (3); G protein-coupled glutamate receptor activity (9); G protein-coupled neurotransmitter receptor activity (15); G protein-coupled receptor activity involved in regulation of postsynaptic membrane potential (4); mast cell secretagogue receptor activity (1)
